microRNA set: beta-catenin binding (GO:0008013)
Species: Rattus norvegicus
Database: miEAA, GO Annotations indirect mature

microRNAs (12):
rno-miR-1-3p, rno-miR-101a-3p, rno-miR-132-3p, rno-miR-135a-5p, rno-miR-146a-5p, rno-miR-146b-5p, rno-miR-19b-3p, rno-miR-200a-3p, rno-miR-21-5p, rno-miR-212-3p, rno-miR-23b-5p, rno-miR-34a-5p
